Organism: Mus musculus
Source: Gene Ontology annotations
Aspect: biological process
Evidence codes: IBA biological aspect of ancestor; IDA direct assay; IEA electronic annotation; ISO sequence orthology; ISS sequence or structural similarity

Genes annotated directly (5):
- Cd70 (CD70 antigen): acts upstream of or within, ISO | involved in, ISS; IBA; IEA; ISO
- Traf2 (TNF receptor-associated factor 2): acts upstream of or within, ISO | involved in, IEA; ISO
- Lck (lck proto-oncogene, Src family tyrosine kinase): involved in, IEA; ISO
- Cd27 (CD27 antigen): acts upstream of or within, ISO | involved in, IDA PMID:9366422; IEA; ISO
- Ptpn6 (protein tyrosine phosphatase, non-receptor type 6): acts upstream of or within, ISO | involved in, IEA; ISO

GO term: CD27 signaling pathway
The series of molecular signals initiated by the binding of the cell surface receptor CD27 to its physiological ligand CD70, and ending with the regulation of a downstream cellular process, e.g. transcription.
Identifier: GO:0160162
Parent terms: is a cell surface receptor signaling pathway
